# hematopoietic progenitor cell differentiation

Organism: Xenopus laevis
Source: Gene Ontology annotations
Aspect: biological process
Evidence codes: IEA electronic annotation; ISS sequence or structural similarity

The process in which precursor cell type acquires the specialized features of a hematopoietic progenitor cell, a class of cell types including myeloid progenitor cells and lymphoid progenitor cells.

Genes annotated directly (1):
- sbds.S (SBDS ribosome assembly guanine nucleotide exchange factor S homeolog): acts upstream of or within, ISS

Genes annotated directly: acts upstream of or within, IEA (5):
- bix1.2.S (brachyury-inducible homeobox 1, gene 2 S homeolog)
- bix1.3.L (Brachyury-inducible homeobox 1, gene 3 L homeolog)
- bix1.3.S (Brachyury-inducible homeobox 1, gene 3 S homeolog)
- bix1.L (brachyury-inducible homeobox 1, gene 1 L homeolog)
- bix1.S (brachyury-inducible homeobox 1, gene 1 S homeolog)

Further genes annotated to more specific terms (1):
batf.L

Identifier: GO:0002244
Synonyms: haematopoietic progenitor cell differentiation; haemopoietic progenitor cell differentiation; hemopoietic progenitor cell differentiation
Parent terms: is a cell differentiation; part of hemopoiesis
Child terms with annotated genes: lymphoid progenitor cell differentiation (1); hematopoietic stem cell differentiation (1)
